SA node cell action potential
Homo sapiens, Harmonizome dataset GO Biological Process Annotations 2025

An action potential that occurs in a sinoatrial node cardiac muscle cell. (Gene Ontology, GO_0086015)

Link: http://amigo.geneontology.org/amigo/term/GO:0086015
Set type: biological process
Association: gene-biological process associations from curated gene annotations
Measurement: association by literature curation

Genes (7):
- ANK2 (ankyrin 2)
- CACNA1D (calcium voltage-gated channel subunit alpha1 D)
- CACNA1G (calcium voltage-gated channel subunit alpha1 G)
- HCN4 (hyperpolarization activated cyclic nucleotide gated potassium channel 4)
- KCNA5 (potassium voltage-gated channel subfamily A member 5)
- SCN3B (sodium voltage-gated channel beta subunit 3)
- SCN5A (sodium voltage-gated channel alpha subunit 5)
